Meiotic synapsis
Homo sapiens, Harmonizome dataset Reactome Pathways 2024

Link: https://reactome.org/PathwayBrowser/#/R-HSA-1221632
Set type: pathway
Association: protein-pathway associations from curated pathways
Measurement: association by literature curation

Genes (59):
LMNA, SYCP3, LMNB1, STAG3, H2BC15, H2AC20, SYCE1, H2BC12L, TERF2, H2BC12, H2AC18, STAG2, H3-4, SYNE1, H2BC3, BRCA1, SUN2, H2BC14, H2BC11, TEX12, UBE2I, H2AC6, SUN1, DIDO1, SYNE2,
H2AJ, TERF1, RAD21, H2BC26, ATR, TINF2, H2AC14, TERF2IP, H2BC5, H2AZ2, FKBP6, SYCE3, SYCP1, H2AX, SMC1A, H2AB1, H4C1, H2AC7, HSPA2, H2BC1, ACD, SMC3, H2BC17, POT1, H2BC21,
H2BC9, H2BC4, STAG1, H2AC4, SMC1B, SYCP2, H2BC13, REC8, SYCE2
